positive regulation of action potential
Macaca mulatta, Gene Ontology annotations

Any process that activates or increases the frequency, rate or extent of action potential creation, propagation or termination. This typically occurs via modulation of the activity or expression of voltage-gated ion channels.

Identifier: GO:0045760
Synonyms: up regulation of action potential; up-regulation of action potential; upregulation of action potential
Parent terms: is a positive regulation of biological process; is a regulation of action potential
Regulates: positively regulates action potential
Child terms with annotated genes: positive regulation of neuronal action potential (1)
Aspect: biological process
Evidence codes: IBA biological aspect of ancestor

Genes annotated directly (1):
- NPS (neuropeptide S): involved in, IBA

Further genes annotated to more specific terms (1):
- GBA1 (glucosylceramidase beta 1)
